Organism: Macaca mulatta
Source: Gene Ontology annotations
Aspect: biological process
Evidence codes: IBA biological aspect of ancestor

Genes annotated directly (2):
- PROM1 (prominin 1): involved in, IBA
- PROM2 (prominin 2): involved in, IBA

Further genes annotated to more specific terms (3):
- EZR (ezrin)
- NHERF1 (NHERF family PDZ scaffold protein 1)
- ESPN (espin)

GO term: microvillus organization
A process that is carried out at the cellular level which results in the assembly, arrangement of constituent parts, or disassembly of a microvillus, a thin cylindrical membrane-covered projection on the surface of a cell.
Identifier: GO:0032528
Synonyms: microvillus organisation
Parent terms: is a plasma membrane bounded cell projection organization
Child terms with annotated genes: microvillus assembly (3)
